Set: kcnk9
Organism: Homo sapiens
Source: Harmonizome dataset GeneRIF Biological Term Annotations
Set type: biological term
Association: gene-biological term associations from literature-supported statements describing functions of genes
Measurement: association by literature curation
potassium channel, two pore domain subfamily K, member 9. This gene encodes a protein that contains multiple transmembrane regions and two pore-forming P domains and functions as a pH-dependent potassium channel. Amplification and overexpression of this gene have been observed in several types of human carcinomas. This gene is imprinted in the brain, with preferential expression from the maternal allele. A mutation in this gene was associated with Birk-Barel mental retardation dysmorphism syndrome. Alternative splicing results in multiple transcript variants. [provided by RefSeq, Sep 2013] (NCBI Entrez Gene Database, 51305)

Genes (2):
KCNK9, SLC2A10
